GO term: regulation of protein localization to cilium
Species: Macaca mulatta
Database: Gene Ontology annotations
Description: Any process that modulates the frequency, rate or extent of protein localization to cilium.
Identifier: GO:1903564
Parent terms: is a regulation of protein localization
Regulates: regulates protein localization to cilium
Child terms with annotated genes: negative regulation of protein localization to cilium (5); positive regulation of protein localization to cilium (6); regulation of protein localization to ciliary membrane (4)
Aspect: biological process
Evidence codes: IEA electronic annotation

Genes annotated directly (1):
- CCDC66 (coiled-coil domain containing 66): involved in, IEA

Further genes annotated to more specific terms (11):
ARRB1 CCDC88A CROCC DRC4 DZIP1 ENTR1 GDI2 GRK2 GSK3B IFT27 LZTFL1
